# somite 22

Organism: Danio rerio
Source: ZFIN single-gene phenotypes, by affected structure or process
Aspect: zebrafish anatomy

Undifferentiated mesodermal component of early tail segment 22 or metamere, derived from paraxial mesoderm; forms the myotome, sclerotome and perhaps dermatome.

Genes whose perturbation gives this phenotype (1):
- supt6h (SPT6 homolog, histone chaperone and transcription elongation factor): (aplastic) supt6h<sbu2/sbu2> ZDB-PUB-070629-6

Identifier: ZFA:0000978
Parent terms: is a somite
